Transcription factor: ZNF749 (zinc finger protein 749)
Species: Homo sapiens
Database: ChEA3 tissue library, heart
Content: genes co-expressed with the factor in samples of this tissue

Co-expressed genes (300):
ZSCAN12, SMARCAD1, EML4, MEX3C, ZW10, ZNF627, WDCP, LRP6, TP53BP1, ETNK1, TCF12, NUP205, ZFYVE9, MIB1, ZNF616, ZNF286A, APAF1, TOPBP1, ZNF443, ZNF146, ZNF214, CCDC138, SKIL, ATF2, ZNF35,
TRIM37, WDR35, EIF4B, UHRF2, LPIN2, NUP58, ACACA, FANCB, LARS1, ZNF473, ZFP62, ZMYM4, TAF1B, SELENOI, VMA21, ZBTB33, ZBTB24, ZMYM1, GDI2, ZNF28, ZDHHC20, SS18, AASDH, WDR19, ZBTB34,
PDCD11, KIAA0753, HAUS6, SLC71A1, TCF20, RAD54B, DHX9, WDR43, SLC37A3, NOC3L, AGPS, GEN1, ZIK1, NRIP1, XRCC5, DNA2, NCBP1, NDC1, FMNL2, PPAT, SLC35B4, CTD-2561J22.2, CDC23, ZNF551, ZDHHC13,
ZNF823, ZNF215, CMTR2, PPP4R1, RBBP8, ZGRF1, NUDT21, DHX40, POGK, PANK3, CHD8, DOCK7, TTC17, IARS1, TMPO, RRP1B, TNKS2, CCNJ, RPGRIP1L, YEATS2, ZNF737, CAPRIN1, ACTL6A, UBTD2, CCDC14,
TMEM184C, ZKSCAN4, SACM1L, ADAM10, ZNF300, DCTN5, CCDC15, BAG4, ZNF623, LSM11, ZNF416, SF3B1, RNGTT, DDX20, POLR1B, CD2AP, ICE1, ZSCAN29, NUP153, SLC30A6, SUV39H2, ZNF614, CHD1L, SLC5A3, ZUP1,
RFX3, REST, XRN2, LDAH, SOCS4, TMTC3, ZNF518B, XPO1, S100PBP, CKAP5, PPP4R3A, WDR75, CCNT2, ZNF678, CLCN5, DDX31, NUP155, API5, TGFBR1, TOPORS, NSD3, TRMT11, BRIP1, ZNF195, IPO5,
ADGRL2, UTP20, PIK3C3, ZNF606, DCLRE1A, INTS2, EXOC5, TTI1, CPSF6, C4orf46, MSH6, RBM12, SIKE1, WDR11, PRKCI, FIGNL1, MIS18BP1, SLC25A15, CLTC, SMAD5, PALS1, FAM234B, ABHD17B, WASF3, CCDC77,
RLF, MIER3, CEP170, ERI1, USP6NL, YES1, WAPL, SRPK1, KIAA1586, HNRNPR, PMS1, DYNC2H1, RIMKLB, ZNF669, THAP12, ZNF644, GSTCD, SUDS3, UBA6, ZBTB6, VHL, TAF2, SENP5, ZNF836, FUBP1,
ZNF681, TNPO1, CAND1, SDAD1, ZNF702P, ANGEL2, MED23, CEP162, ARL6, DCAF17, HS2ST1, RNF138, ZNF124, ZNF138, NBN, PWWP2A, FLVCR1, ADAM17, POLR3C, PIK3R4, ZBED4, JADE3, RBBP9, MED1, ZNF92,
MIS12, U2SURP, OSBPL8, GMFB, MAP3K7, ARL5B, RASSF8, PRKDC, POMK, FAM169A, TNKS, ZSCAN9, SMAD2, CDK14, ZFP69B, URB2, TPP2, TRIM5, TPR, ZNF107, TSR1, MBTD1, RALGPS2, GTF2H3, ARID2,
SEPTIN10, WDFY1, DHX8, E2F5, NUP160, ZNF12, ETAA1, ZRANB3, OTUD3, RANBP2, MTMR2, MFAP3, DDX50, CCT2, USP32, ZNF43, SLC38A9, WDR48, ZNF850, ZNF8-ERVK3-1, POLR2B, PURG, IREB2, SRBD1, SPIN3,
PHLPP2, BNIP3P17, SPIN1, TIA1, MPHOSPH9, NUP50, RIMOC1, NONO, NUP98, MATR3, MAP4K5, TIGD2, EXTL2, MAPK8, MAN1A2, DDX52, ERCC6L2, SMC6, CCDC88A, SETDB1, ZNF207, RYK, HMGCR, ZNF84, MAN2A1
